Relations of Homo sapiens SLC35E1 in curated interaction databases, through Pathway Commons

SLC35E1 interacts with ABCF3 (IntAct/HPRD) [PMID 16169070]; AIFM1 (BioGRID) [PMID 33961781]; ALPI (BioGRID) [PMID 33961781]; AQP3 (BioGRID) [PMID 33961781]; ARMC6 (IntAct/BioGRID) [PMID 26496610, 33961781]; ATP2A3 (BioGRID) [PMID 33961781]; BCAR1 (BioGRID) [PMID 33001583]; BSG (BioGRID) [PMID 33961781]; CA9 (BioGRID) [PMID 28692057]; CCNF (BioGRID) [PMID 36114006]; CFTR (IntAct) [PMID 26618866]; CHIA (BioGRID) [PMID 33961781]; CHST15 (IntAct/BioGRID) [PMID 26496610]; CLEC16A (BioGRID) [PMID 36538041]; CLPP (BioGRID) [PMID 32628020]; CLUAP1 (BioGRID) [PMID 29615496]; CNPY3 (BioGRID) [PMID 36966971]; ESR1 (IntAct/BioGRID) [PMID 31527615]; EXOSC9 (IntAct/BioGRID) [PMID 26496610]; FTHL17 (IntAct/BioGRID) [PMID 32296183]; FXYD6 (IntAct/BioGRID/HPRD) [PMID 16169070]; GCNT2 (BioGRID) [PMID 33961781]; GJB2 (IntAct/BioGRID) [PMID 26496610]; GJD3 (BioGRID) [PMID 34079125]; GORASP2 (BioGRID) [PMID 35271311].
SLC35E1 interacts with GOSR1 (BioGRID) [PMID 35271311]; GPR182 (BioGRID) [PMID 33961781]; GPRC6A (BioGRID) [PMID 26496610]; GRK7 (IntAct/BioGRID) [PMID 32707033]; HECW2 (BioGRID) [PMID 24163370]; HLA-B (BioGRID) [PMID 33961781]; IFITM3 (IntAct/BioGRID) [PMID 30833792]; IFT27 (IntAct) [PMID 27173435]; IFT52 (IntAct/BioGRID) [PMID 27173435]; KIF2A (IntAct/BioGRID) [PMID 26496610]; KLRB1 (BioGRID) [PMID 33961781]; KLRD1 (BioGRID) [PMID 33961781]; LAMA3 (IntAct/HPRD) [PMID 16169070]; LIMK1 (IntAct/BioGRID) [PMID 32707033]; LMBR1L (BioGRID) [PMID 31073040]; MAGOH (IntAct/BioGRID) [PMID 26496610]; MBOAT1 (IntAct/BioGRID) [PMID 26496610]; MCOLN1 (IntAct/BioGRID/HPRD) [PMID 16169070]; MFSD4A (BioGRID) [PMID 33961781]; MGARP (BioGRID) [PMID 33961781]; MPP1 (IntAct/BioGRID) [PMID 32296183]; NAAA (BioGRID) [PMID 33961781]; NMRAL1 (BioGRID) [PMID 31796584]; NRAS (IntAct/BioGRID) [PMID 30194290]; OCRL (IntAct) [PMID 25107275].
SLC35E1 interacts with OTULINL (BioGRID) [PMID 31056421]; PKN3 (IntAct/BioGRID) [PMID 32707033]; PLEKHA4 (BioGRID) [PMID 31091453]; POMK (IntAct/BioGRID) [PMID 32707033]; RAB1A (BioGRID) [PMID 35271311]; RAB5C (IntAct/BioGRID) [PMID 26496610]; RAB7A (BioGRID) [PMID 34432599]; RAMP2 (BioGRID) [PMID 33961781]; RAMP3 (BioGRID) [PMID 33961781]; RIGI (BioGRID) [PMID 32513696]; RIPK4 (IntAct/BioGRID) [PMID 26972000]; RNF4 (BioGRID) [PMID 29180619]; SGCA (BioGRID) [PMID 33961781]; SLC15A3 (IntAct/BioGRID) [PMID 30833792]; TENT5A (IntAct/BioGRID) [PMID 26496610]; TGOLN2 (BioGRID) [PMID 35696571]; TIPARP (BioGRID) [PMID 35439318]; TM9SF3 (BioGRID) [PMID 35271311]; TMEM165 (BioGRID) [PMID 35271311]; TMEM63B (IntAct/BioGRID) [PMID 26496610]; TRIM25 (BioGRID) [PMID 29117863]; TRIM67 (BioGRID) [PMID 36215168]; TSPAN8 (BioGRID) [PMID 33961781]; UNC93B1 (IntAct/BioGRID) [PMID 30833792]; VIPR1 (BioGRID) [PMID 33961781].
SLC35E1 interacts with WDR5 (BioGRID) [PMID 33022573]; ZRANB1 (BioGRID) [PMID 35944360].